# iron ion transport

Organism: Bos taurus
Source: Gene Ontology annotations
Aspect: biological process
Evidence codes: IBA biological aspect of ancestor; IEA electronic annotation; ISS sequence or structural similarity

The directed movement of iron (Fe) ions into, out of or within a cell, or between cells, by means of some agent such as a transporter or pore.

Genes annotated directly (3):
- MELTF (melanotransferrin): involved in, IBA; IEA
- LTF (lactotransferrin): involved in, IBA
- SLC11A1 (solute carrier family 11 member 1): involved in, IEA; ISS

Genes annotated directly: involved in, IEA (18):
A0A3Q1MM35, A0AAA9T4U7, A0AAA9T9A8, A0AAA9TZS7, A0ABI0NRW7, FTL, FTMT, G3MWZ8, G3MXN1, G3N313, INHCA, LOC101905830, LOC104970886, LOC107132075, LOC112445020, LOC783993, SLC41A2, TFRC

Genes annotated directly: involved in, IEA; IBA (4):
TF F1MUL1 FTH1 A0A3Q1NGZ9

Further genes annotated to more specific terms (25):
SLC40A1, ABCB6, SLC25A28, SCARA5, LOC112441543, HPX, SLC11A2, TFR2, SLC39A8, SLC48A1, LOC523756, LMTK2, ABCB7, RAB11B, ABCC5, FLVCR1, SLC22A17, REP15, SLC39A14, E1B7M3, MCOLN1, PGRMC2, MCOLN2, SLC46A1, LOC509034

Identifier: GO:0006826
Synonyms: iron transport
Parent terms: is a transition metal ion transport
Child terms with annotated genes: iron import into cell (3); transferrin transport (5); iron ion transmembrane transport (15); iron coordination entity transport (10)
